# miR-379-5p (seed GGUAGAC)

Organism: Homo sapiens
Source: TargetScanHuman 8.0
Method: default predictions from seed matches in 3' UTRs; a lower score predicts stronger repression

Members: hsa-miR-3529-5p AGGUAGACUGGGAUUUGUUGUU; hsa-miR-379-5p UGGUAGACUAUGGAACGUAGG

Cumulative weighted context++ score -0.4 or lower (12):
- C17orf58 (chromosome 17 open reading frame 58)
- CDKN2AIP (CDKN2A interacting protein)
- DNAJC30 (DnaJ heat shock protein family (Hsp40) member C30)
- EI24 (EI24 autophagy associated transmembrane protein)
- EIF4G2 (eukaryotic translation initiation factor 4 gamma 2)
- FAM222B (family with sequence similarity 222 member B)
- HLCS (holocarboxylase synthetase)
- MTMR2 (myotubularin related protein 2)
- PXT1 (peroxisomal testis enriched protein 1)
- RAB30 (RAB30, member RAS oncogene family)
- RIMOC1 (RAB7A interacting MON1-CCZ1 complex subunit 1)
- UBE2E3 (ubiquitin conjugating enzyme E2 E3)

Score from -0.4 to -0.2 (41):
- TRPC7 (transient receptor potential cation channel subfamily C member 7)
- ZBTB16 (zinc finger and BTB domain containing 16)
- TOMM20 (translocase of outer mitochondrial membrane 20)
- HCN1 (hyperpolarization activated cyclic nucleotide gated potassium channel 1)
- KCNJ1 (potassium inwardly rectifying channel subfamily J member 1)
- CACFD1 (calcium channel flower domain containing 1)
- CLCN6 (Cl-/H+ antiporter 6)
- FIGN (fidgetin, microtubule severing factor)
- MYO10 (myosin X)
- SRSF9 (serine and arginine rich splicing factor 9)
- WNT2B (Wnt family member 2B)
- LIN28B (lin-28 RNA binding posttranscriptional regulator B)
- YBX1 (Y-box binding protein 1)
- ERP29 (endoplasmic reticulum protein 29)
- HOMER2 (homer scaffold protein 2)
- ROR1 (ROR family WNT receptor 1)
- ACACB (acetyl-CoA carboxylase beta)
- ZBTB26 (zinc finger and BTB domain containing 26)
- BCKDK (branched chain keto acid dehydrogenase kinase)
- SEMA3A (semaphorin 3A)
- LPGAT1 (lysophosphatidylglycerol acyltransferase 1)
- MAP3K2 (mitogen-activated protein kinase kinase kinase 2)
- PSMB5 (proteasome 20S subunit beta 5)
- PCDH17 (protocadherin 17)
- ELMOD2 (ELMO domain containing 2)
- NHLRC3 (NHL repeat containing 3)
- TP53 (tumor protein p53)
- PCGF5 (polycomb group ring finger 5)
- PCGF3 (polycomb group ring finger 3)
- ADGRL3 (adhesion G protein-coupled receptor L3)
- TGFBR1 (transforming growth factor beta receptor 1)
- FOXP2 (forkhead box P2)
- SLC20A1 (solute carrier family 20 member 1)
- MINDY2 (MINDY lysine 48 deubiquitinase 2)
- NTMT1 (N-terminal Xaa-Pro-Lys N-methyltransferase 1)
- KLHL14 (kelch like family member 14)
- EHD4 (EH domain containing 4)
- RTN4RL2 (reticulon 4 receptor like 2)
- EDN1 (endothelin 1)
- YARS1 (tyrosyl-tRNA synthetase 1)
- HTR2C (5-hydroxytryptamine receptor 2C)

Score weaker than -0.2, or not scored (71):
AAK1 ACTMAP ADAMTS15 AGPAT4 ANKRD40 ARFGEF3 ARHGEF17 ARRB1 ARSG BAZ2B BRCA1 C19orf25 CCNYL1 CEMIP CLIC5 CSNK2B-LY6G5B-1181 CYB561D1 DDX52 DNAAF9 DYNC1LI2 EDEM3 FBXO32 FICD FLT3LG GDF6
GMPPB H3-3B HECW2 HGF HIC2 HSPA5 HTR1D IGF1R INSR JAKMIP2 KATNAL1 KCNJ13 KCTD6 KNDC1 KNG1 LGI4 LRRC8C MATCAP1 MFRP MGST1 MRPL47 MTM1 NFAT5 NFATC3 PAPLN
PDE12 PEG10 PGM3 PHLDA2 PITPNM3 POLR3D SETD9 STRN SYNC TBC1D15 TNRC6B TPD52 TSC22D2 TUBD1 TUT4 TXLNG TXNL1 UBE2Q1 USP46 WNT9B ZFAND5
